Organism: Drosophila melanogaster
Source: Gene Ontology annotations
Aspect: molecular function
Evidence codes: IBA biological aspect of ancestor

Genes annotated directly (1):
- Archease (archease): contributes to, IBA

GO term: protein guanylyltransferase activity
Catalysis of the reaction: GTP + protein = diphosphate + guanylyl-protein; mediates the addition of an guanylyl (guanosine 5'-monophosphate; GMP group) to specific residues of target proteins.
Identifier: GO:0044600
Parent terms: is a guanylyltransferase activity
